Organism: Mus musculus
Source: MSigDB 2026.2.Mm, GO molecular function

Members (6):
Ppm1a, Ppm1f, Ppp2r3d, Ppp3ca, Ppp3cb, Ppp3cc

Gene set: GOMF_CALCIUM_DEPENDENT_PROTEIN_SERINE_THREONINE_PHOSPHATASE_ACTIVITY
calcium-dependent protein serine/threonine phosphatase activity
Exact source: GO:0004723
